Organism: Homo sapiens
Source: BloodGen3 blood transcription modules
Method: co-expression across 16 blood transcriptome conditions

Genes (67):
ADRA2A AKAP11 ATRX BCAS4 BEX3 BMP8B BTBD1 CBX2 CELF6 CES4A COG5 DDB1 DIDO1 FAM156A FLJ45966 GGPS1 GOLGA6L5P GPM6B HELB IL6ST KCTD5 LHFPL3 LIG3 LOC163233 LOC202181
LOC388237 LOC440349 LOC641978 LOC644284 LOC648490 LOC652184 LOC652790 HS.186848 HS.563639 HS.570617 HS.572495 HS.577681 HS.579070 HS.72010 MRRF MTERF4 MTNAP1 NFATC2IP NR2F2 NSUN5P1 PARP15 PCBD2 PHKB PHOSPHO2 PILRB PMS2P1 PPP1R16A PRRT2 RABL2A RPL23AP82 SEC23A
SHOX2 ST3GAL1 STRC TRAPPC2 TRMT10B TXLNG TXLNGY ZBTB39 ZMYM5 ZNF286A ZNF586

Module: M16.28
Module aggregate: A15
